# Notch signaling pathway involved in arterial endothelial cell fate commitment (GO:0060853)

Organism: Homo sapiens
Source: miEAA, GO Annotations indirect mature

microRNAs (3):
- hsa-miR-130b-3p
- hsa-miR-335-5p
- hsa-miR-34a-5p
